rna polymerase ii distal enhancer sequence-specific dna binding transcription factor activity involved in positive regulation of transcription
Homo sapiens, Harmonizome dataset GO Molecular Function Annotations

Interacting selectively and non-covalently with a sequence of DNA that is in a distal enhancer region for RNA polymerase II (RNAP II) in order to activate or increase the frequency, rate or extent of transcription from the RNAP II promoter. (Gene Ontology, GO_0001205)

Link: http://amigo.geneontology.org/amigo/term/GO:0001205
Set type: molecular function
Association: gene-molecular function associations from curated gene annotations
Measurement: association by literature curation

Genes (24):
- ARID3B (AT-rich interaction domain 3B)
- BACH1 (BTB domain and CNC homolog 1)
- CDX1 (caudal type homeobox 1)
- CUX1 (cut like homeobox 1)
- FOXA2 (forkhead box A2)
- FOXH1 (forkhead box H1)
- FUBP1 (far upstream element binding protein 1)
- HCFC1 (host cell factor C1)
- HOXB5 (homeobox B5)
- MEF2C (myocyte enhancer factor 2C)
- MEOX2 (mesenchyme homeobox 2)
- MIXL1 (Mix paired-like homeobox)
- NFATC1 (nuclear factor of activated T cells 1)
- NFE2L1 (NFE2 like bZIP transcription factor 1)
- NFE2L2 (NFE2 like bZIP transcription factor 2)
- NFKB1 (nuclear factor kappa B subunit 1)
- POU4F1 (POU class 4 homeobox 1)
- REL (REL proto-oncogene, NF-kB subunit)
- RELA (RELA proto-oncogene, NF-kB subunit)
- SIX3 (SIX homeobox 3)
- SIX6 (SIX homeobox 6)
- SPI1 (Spi-1 proto-oncogene)
- SUB1 (SUB1 regulator of transcription)
- TARDBP (TAR DNA binding protein)
